1-(5-phosphoribosyl)-5-[(5-phosphoribosylamino)methylideneamino]imidazole-4-carboxamide isomerase activity
Pseudomonas aeruginosa PAO1, Gene Ontology annotations

Catalysis of the reaction: 1-(5-phosphoribosyl)-5-[(5-phosphoribosylamino)methylideneamino]imidazole-4-carboxamide = 5-[(5-phospho-1-deoxy-D-ribulos-1-ylimino)methylamino]-1-(5-phospho-D-ribosyl)imidazole-4-carboxamide.

Identifier: GO:0003949
Parent terms: is a intramolecular oxidoreductase activity, interconverting aldoses and ketoses
Aspect: molecular function
Evidence codes: IBA biological aspect of ancestor; IEA electronic annotation

Genes annotated directly (1):
- hisA (1-(5-phosphoribosyl)-5-[(5-phosphoribosylamino)methylideneamino] imidazole-4-carboxamide isomerase): enables, IEA; IBA
